iModulon: Uncharacterized-11 iModulon
Species: Pseudomonas aeruginosa PAO1
Database: iModulonDB, dataset precise364
Category: Uncharacterized
Method: independent component analysis of an RNA expression compendium
Expression variance explained: 0.48%

Member genes:
- PA0040: hypothetical protein [Intracellular trafficking, secretion, and vesicular transport]
- phzH (PA0051): phenazine-modifying protein [Amino acid transport and metabolism]
- PA0123: transcriptional regulator [Transcription]
- pcaQ (PA0152): transcriptional regulator PcaQ [Transcription]
- PA0277: hypothetical protein [Post-translational modification, protein turnover,and chaperones]
- spuA (PA0297): glutamine amidotransferase [Function unknown]
- PA0340: hypothetical protein [Function unknown]
- mexR (PA0424): multidrug resistance operon repressor MexR [Transcription]
- PA0446: hypothetical protein [Energy production and conversion]
- PA0531: glutamine amidotransferase [Nucleotide transport and metabolism]
- PA0544: hypothetical protein [Function unknown]
- PA0787: hypothetical protein [Function unknown]
- PA0925: hypothetical protein [Post-translational modification, protein turnover,and chaperones]
- phnB (PA1002): anthranilate synthase component II [Amino acid transport and metabolism]
- PA1113: ABC transporter ATP-binding protein/permease [Defense mechanisms]
- PA1171: transglycosylase [Cell wall/membrane/envelope biogenesis]
- PA1182: transcriptional regulator [Transcription]
- PA1189: Zn-dependent metalloprotease [Function unknown]
- PA1222: membrane-bound lytic murein transglycosylase A [Cell wall/membrane/envelope biogenesis]
- PA1236: major facilitator superfamily transporter [Amino acid transport and metabolism]
- PA1334: oxidoreductase [Energy production and conversion]
- PA1383: hypothetical protein
- hemN (PA1546): oxygen-independent coproporphyrinogen-III oxidase [Coenzyme transport and metabolism]
- PA1653: transcriptional regulator [Transcription]
- alkA (PA1686): DNA-3-methyladenine glycosidase II [Replication, recombination and repair]
- PA1734: hypothetical protein [Energy production and conversion]
- PA1735: hypothetical protein [Function unknown]
- PA1747: hypothetical protein
- pabB (PA1758): para-aminobenzoate synthase component I [Amino acid transport and metabolism]
- PA1839: RNA methyltransferase [Coenzyme transport and metabolism]
- modC (PA1861): molybdenum ABC transporter ATP-binding protein ModC [Inorganic ion transport and metabolism]
- modB (PA1862): molybdenum ABC transporter permease ModB [Inorganic ion transport and metabolism]
- modA (PA1863): molybdenum ABC transporter substrate-binding protein ModA [Inorganic ion transport and metabolism]
- PA1878: hypothetical protein [Function unknown]
- PA1879: hypothetical protein [Transcription]
- polB (PA1886): DNA polymerase II [Replication, recombination and repair]
- PA1893: hypothetical protein [Function unknown]
- PA1916: amino acid permease [Amino acid transport and metabolism]
- PA1970: hypothetical protein
- PA2088: hypothetical protein [Secondary metabolites biosynthesis, transport, and catabolism]
- PA2127: hypothetical protein [Function unknown]
- PA2154: hypothetical protein [Function unknown]
- bkdR (PA2246): Bkd operon transcriptional regulator BkdR [Transcription]
- PA2275: alcohol dehydrogenase [Energy production and conversion]
- PA2319: transposase [Replication, recombination and repair]
- PA2474: hypothetical protein [Energy production and conversion]
- PA2503: hypothetical protein
- catR (PA2510): transcriptional regulator CatR [Transcription]
- alkB1 (PA2574): alkane-1 monooxygenase [Lipid transport and metabolism]
- PA2597: hypothetical protein [Lipid transport and metabolism]
- PA2628: hypothetical protein [Amino acid transport and metabolism]
- PA2855: hypothetical protein
- PA2918: short-chain dehydrogenase [Lipid transport and metabolism]
- PA2938: transporter [Nucleotide transport and metabolism]
- PA2957: transcriptional regulator [Transcription]
- aroP1 (PA3000): aromatic amino acid transporter AroP [Amino acid transport and metabolism]
- PA3018: hypothetical protein
- PA3081: hypothetical protein [Function unknown]
- PA3089a: 1-aminocyclopropane-1-carboxylate deaminase [Amino acid transport and metabolism]
- PA3094: transcriptional regulator [Transcription]
- PA3122: transcriptional regulator [Transcription]
- PA3175: formimidoylglutamase [Amino acid transport and metabolism]
- gapA (PA3195): glyceraldehyde 3-phosphate dehydrogenase [Carbohydrate transport and metabolism]
- PA3224: hypothetical protein
- rluA (PA3246): pseudouridine synthase [Translation, ribosomal structure and biogenesis]
- PA3258: hypothetical protein [Signal transduction mechanisms]
- PA3263: recombination associated protein RdgC [Replication, recombination and repair]
- PA3276: hypothetical protein
- PA3298: hypothetical protein
- PA3312: 3-hydroxyisobutyrate dehydrogenase [Lipid transport and metabolism]
- plpD (PA3339): patatin-like protein [Cell wall/membrane/envelope biogenesis]
- PA3341: transcriptional regulator [Transcription]
- PA3372: carbon-phosphorus lyase complex accessory protein [Function unknown]
- nosF (PA3394): copper ABC transporter ATP-binding protein [Defense mechanisms]
- PA3414: hypothetical protein
- PA3580: hypothetical protein [Function unknown]
- PA3599: transcriptional regulator [Transcription]
- PA3689: transcriptional regulator [Transcription]
- PA3780: hypothetical protein [Carbohydrate transport and metabolism]
- PA3783: hypothetical protein [Secondary metabolites biosynthesis, transport, and catabolism]
- tgt (PA3823): queuine tRNA-ribosyltransferase [Translation, ribosomal structure and biogenesis]
- PA3845: transcriptional regulator [Transcription]
- PA3865a: hypothetical protein
- tpbA (PA3885): protein tyrosine phosphatase TpbA [Signal transduction mechanisms]
- moeA1 (PA3914): molybdenum cofactor biosynthesis protein A [Coenzyme transport and metabolism]
- PA3955: hypothetical protein [Function unknown]
- PA3956: hypothetical protein [Amino acid transport and metabolism]
- PA3993: transposase [Replication, recombination and repair]
- PA4018: hypothetical protein [Function unknown]
- cupB3 (PA4084): usher CupB3 [Cell motility]
- PA4292: phosphate transporter [Inorganic ion transport and metabolism]
- PA4323: hypothetical protein [Function unknown]
- iciA (PA4363): chromosome replication initiation inhibitor protein [Transcription]
- PA4436: transcriptional regulator [Transcription]
- hisG (PA4449): ATP phosphoribosyltransferase [Nucleotide transport and metabolism]
- PA4473: hypothetical protein [Function unknown]
- PA4499: transcriptional regulator [Transcription]
- radA (PA4609): DNA repair protein RadA [Post-translational modification, protein turnover,and chaperones]
- PA4635: hypothetical protein [Function unknown]
- PA4636: hypothetical protein [Lipid transport and metabolism]
- PA4722: hypothetical protein [Amino acid transport and metabolism]
- PA4820: hypothetical protein [Function unknown]
- PA4916: hypothetical protein [Nucleotide transport and metabolism]
- alr (PA4930): biosynthetic alanine racemase [Amino acid transport and metabolism]
- PA4974: hypothetical protein [Cell wall/membrane/envelope biogenesis]
- PA5020: acyl-CoA dehydrogenase [Lipid transport and metabolism]
- PA5156: hypothetical protein [Function unknown]
- PA5298: xanthine phosphoribosyltransferase [Nucleotide transport and metabolism]
- ubiA (PA5358): 4-hydroxybenzoate octaprenyltransferase [Coenzyme transport and metabolism]
- PA5370: major facilitator superfamily transporter [Amino acid transport and metabolism]
- PA5406: hypothetical protein
- glyA1 (PA5415): serine hydroxymethyltransferase [Amino acid transport and metabolism]
- PA5437: transcriptional regulator [Transcription]
- glmR (PA5550): GlmR transcriptional regulator [Transcription]
- atpC (PA5553): ATP synthase subunit epsilon [Energy production and conversion]
